HDAC8
Homo sapiens, Enrichr library Transcription Factor PPIs

Set type: proteins that physically interact with the named protein or belong to its complex

Genes (77):
ACTA1, ANKRA2, AURKA, AURKB, AURKC, AVIL, BCORL1, CBFA2T3, CHEK2, CLDN7, CLXN, CREB1, CSE1L, CSNK2A1, DAPK1, DAZAP2, E2F4, E2F6, EIF2AK2, ESRRA, FN1, H3-4, H3C1, H4C1, H4C16,
HDAC3, HSP90AA1, HSPA4, IHH, IKBKE, ING1, KAT5, KAT6A, KAT6B, KCTD7, KHDRBS2, MAGOH, MCM8, MDC1, MED9, MOGAT2, NEDD1, NRAS, NUMA1, NXF1, PDK2, PDK3, PDPK1, PLK1, PLK4,
POLR2C, PPIL1, PPP1CC, PRKACA, RAD52, RPS10, RPS28, RTN1, RUNX1T1, RUNX2, SERPINC1, SH3PXD2B, SKAP1, SMG5, SMG6, SNRPD1, SP3, SRSF3, STAT6, TMEM86B, TPD52L1, TXNDC12, UBC, UBE2D1, VCP,
WFDC11, YY2
